programmed cell death variant
Caenorhabditis elegans, WormBase phenotype annotations

Developmentally regulated termination of a cell or cell group does not occur as in control animals.

Identifier: WBPhenotype:0001172
Parent terms: is a cell death variant
Child terms with annotated genes: apoptosis variant (752); somatic cell death variant (5); non apoptotic cell death variant (15)
Further genes annotated only to more specific terms: 734

Genes whose perturbation gives this phenotype (31):
- ced-1 (Cell death abnormality protein 1): (allele) WB:WBVar00144267
- ced-11 (Protein ced-11): (allele) WBPaper00052844
- ced-2 (Cell death abnormality protein 2;SH3 domain-containing protein): (allele) WB:WBVar00144281
- ced-3 (Cell death protein 3 subunit p17): (allele) WB:WBVar00089700
- ced-4 (Cell death protein 4): (RNAi) WBPaper00042061
- ced-5 (Dedicator of cytokinesis protein 1): (allele) WB:WBVar00090268
- ced-6 (Cell death protein 6): (allele) WB:WBVar00090352
- ced-7 (ABC transporter ced-7;ABC transporter domain-containing protein): (allele) WB:WBVar00090287
- ced-8 (Cell death abnormality protein 8): (allele) WB:WBVar00090286
- ced-9 (Apoptosis regulator ced-9): (allele) WBPaper00004574; (allele) WB:WBVar00090363
- ceh-20 (Homeobox protein ceh-20): (RNAi) WBPaper00032952
- ces-1 (C2H2-type domain-containing protein): (allele) WB:WBVar00089688
- ces-2 (Transcription factor ces-2): (allele) WB:WBVar00089714
- cul-1 (Cullin-1): (RNAi) WBPaper00042061
- dre-1 (F-box domain-containing protein;F-box protein dre-1): (RNAi) WBPaper00042061
- egl-1 (Programmed cell death activator egl-1): (allele) WB:WBVar00089534; (allele) WB:WBVar00089862; (allele) WB:WBVar00089863; 1 more
- eif-3.K (Eukaryotic translation initiation factor 3 subunit K): (RNAi) WBPaper00041105
- F43G9.14 (ncRNA): (allele) WB:WBVar00089688
- F43G9.19 (ncRNA): (allele) WB:WBVar00089688
- hyl-1 (Ceramide synthase hyl-1;TLC domain-containing protein): (allele) WBPaper00032243
- lagr-1 (putative ceramide synthase lagr-1): (allele) WBPaper00032243
- lin-39 (Homeobox protein lin-39): (RNAi) WBPaper00032952
- lin-59 (putative histone-lysine N-methyltransferase lin-59): (RNAi) WBPaper00032952
- mab-5 (Homeobox protein mab-5): (allele) WBPaper00000913
- mpst-7 (Rhodanese domain-containing protein): (RNAi) WBPaper00041105
- ned-8 (Ubiquitin-like protein NEDD8): (RNAi) WBPaper00042061
- nuc-1 (Deoxyribonuclease-2): (allele) WB:WBVar00089430; (allele) WB:WBVar00089813; (allele) WB:WBVar00143968
- sel-10 (F-box/WD repeat-containing protein sel-10): (allele) WB:WBVar00089942
- skr-1 (Skp1-related protein): (RNAi) WBPaper00042061
- unc-62 (Homeobox protein unc-62): (RNAi) WBPaper00032952
- vab-1 (Ephrin receptor 1): (allele) WBPaper00040629
